Organism: Mus musculus
Source: UniBind robust binding sites (part 5 of 6)
Method: ChIP-seq peaks with a well-placed motif match, within 1000 bases of a transcription start site; from most of the collection's experiments

Genes with a site, most supported first, continued:
Gm5617, Rbm7, Zbtb16, Zw10, ENSMUSG00000105991, Tmprss5, Ncam1, Pts, Gm47077, Sdhd, Timm8b, Pih1d2, Nkapd1, Dixdc1, 2310030G06Rik, Fdxacb1, Cfap68, Alg9, Ppp2r1b, Sik2, Layn, Rdx, Zc3h12c, Ddx10, Poglut3,
Cul5, Gm16124, Cib2, Dnaja4, Skic8, Ireb2, Hykk, Psma4, AY074887, Ube2q2, Fbxo22, Rcn2, Tspan3, Hmg20a, Peak1, Gm47175, Lingo1, Snx33, Snupn, Ptpn9, Man2c1, Man2c1os, Neil1, Commd4, Prmt2ip,
Ppcdc, Scamp5, Rpp25, Fam219b, ENSMUSG00000097445, Scamp2, Ulk3, Csk, Cyp1a1, Edc3, Ubl7, Islr2, Stoml1, Cd276, Nptn, Hcn4, Neo1, Adpgk, Arih1, Celf6, Parp6, Pkm, Myo9a, Senp8, Lrrc49,
B930092H01Rik, Tle3, ENSMUSG00000074256, Rplp1, Kif23, Glce, Mir5133, Fem1b, Pias1, 2300009A05Rik, Gm16759, Aagab, Iqch, Smad3, Rpl4, Zwilch, Map2k1, Tipin, Rab11a, Dennd4a, Ints14, Dpp8, Parp16, Mtfmt, Rbpms2,
Oaz2, Zfp609, Fbxl22, Aph1c, Gm17098, Rab8b, Rps27l, Lactb, Tpm1, C2cd4a, Rora, Anxa2, Bnip2, Gm28731, Gtf2a2, Fam81a, Ccnb2, Rnf111, Sltm, Mindy2, Adam10, Aldh1a2, Polr2m, Nedd4, Prtg,
Ccpg1, Pierce2, Pigb, Pigbos1, Gm16551, Gm20649, Atosa, Arpp19, Myo5a, Myo5c, Mapk6, 4933433G15Rik, Leo1, Tmod3, Tmod2, Lysmd2, Scg3, Hmgcll1, Gm26903, Sack1b, ENSMUSG00000099094, Gclc, Elovl5, Fbxo9, Cilk1,
Dppa5a, Mto1, Gm17324, Eef1a1, Gm47430, Slc17a5, Cd109, Cdc50a, 4930429F24Rik, Gm46146, Senp6, Myo6, Mei4, Irak1bp1, Phip, Lca5, Sh3bgrl2, Elovl4, Bckdhb, Gm36278, Ibtk, ENSMUSG00000103715, Tpbg, Ube3d, Rwdd2a,
Pgm3, Me1, A330041J22Rik, Cep162, ENSMUSG00000103710, Gm37374, Snx14, Syncrip, Snhg5, Minar1, Tmed3, Ankrd34c, 4930524O08Rik, Rasgrf1, Morf4l1, Plscr1, Plod2, B430319G15Rik, Chst2, Gm37805, Gm19193, Paqr9, Pcolce2, Gm16127, Trpc1,
Pls1, Atr, 1700065D16Rik, Xrn1, ENSMUSG00000097777, Gk5, Atp1b3, Rasa2, ENSMUSG00000102097, Zbtb38, ENSMUSG00000101365, Slc25a36, Clstn2, Copb2, ENSMUSG00000051074, Faim, Pik3cb, Gm38327, Esyt3, Slc35g2, Stag1, Pccb, Msl2, Gm37553, Ephb1,
Cep63, Anapc13, Gm36957, Amotl2, Ryk, Rab6b, Srprb, Topbp1, Cdv3, Tmem108, Nphp3, Gm33054, Uba5, Acad11, Ackr4, Dnajc13, Gm37563, Acp3, Cpne4, Aste1, Nek11, Atp2c1, Rpl29, Parp3, Rrp9,
Rad54l2, Dcaf1, Rbm15b, Manf, ENSMUSG00000090207, Dock3, ENSMUSG00000092963, Mapkapk3, Cacna2d2, Tmem115, Nprl2, Cyb561d2, Rassf1, Hyal2, Gm9917, Gnai2, Sema3f, Rbm5, Rbm6, Mon1a, Gm23856, Traip, Apeh, Rhoa, Tcta,
Gpx1, Usp4, Usp19, Impdh2, Ndufaf3, ENSMUSG00000103103, Slc26a6, Trex1, Plxnb1, Nme6, ENSMUSG00000070282, Cdc25a, Map4, Dhx30, Smarcc1, Mir6236, Elp6, Scap, Ptpn23, Setd2, Nradd, Ccdc12, Gm42470, Als2cl, Tmie,
Lrrfip2, 4930545L08Rik, Pdcd6ip, Clasp2, Ubp1, Fbxl2, Crtap, Glb1, Tmppe, Trim71, Cnot10, Dync1li1, Cmtm6, Cmtm7, Cmtm8, Osbpl10, Cmc1, Gm17399, Eomes, Plcd1, Oxsr1, Acaa1a, Exog, 4930516B21Rik, Wdr48,
Gm2449, Slc25a38, Rpsa, Eif1b, D830035M03Rik, Rpl14, 5830454E08Rik, Gm39456, Ctnnb1, Ss18l2, Zbtb47, ENSMUSG00000097820, Ano10, Abhd5, Tcaim, Gm47140, Zfp445, ENSMUSG00000097322, Zfp660, Zfp105, 1110059G10Rik, Kif15, Tmem42, Gm9856, Gm49323,
Exosc7, Tmem158, Lars2, Sacm1l, Lztfl1, Fyco1, Ppp2r3d, Gm26618, Usp27x, Gm14379, Flicr, Ppp1r3f, Wdr45, Gm45208, Praf2, Kcnd1, Pim2, Pcsk1n, Hdac6, Suv39h1, Wdr13, Rbm3, Rbm3os, Ebp, Mid1ip1,
Atp6ap2, Mpc1l, 1810030O07Rik, Med14, Gm14634, Ddx3x, Cask, Maoa, Kdm6a, Rp2, Jade3, Uba1, Araf, Mir5617, Timp1, Syn1, Uxt, A230072C01Rik, Zfp182, Klhl13, Gm14523, Wdr44, Dock11, Slc25a5, Steep1,
Ube2a, Nkrf, Sowahd, Rpl39, Upf3b, Nkap, Ndufa1, Rnf113a1, Lamp2, Cul4b, Xiap, Dcaf12l1, Ocrl, Utp14a, Rbmx2, Enox2, Stk26, Rap2c, Mbnl3, Gpc4, Phf6, Hprt1, Ints6l, Mmgt1, Map7d3,
Htatsf1, Rbmx, Zic3, Atp11c, Fmr1, ENSMUSG00000098736, Zfp185, Zfp275, Haus7, Idh3g, Ssr4, L1cam, Naa10, Hcfc1, Irak1, Mir718, Mir5132, Mecp2, Flna, Emd, Rpl10, Dnase1l1, Tafazzin, Atp6ap1, Fam50a,
Lage3, ENSMUSG00000015290, Slc10a3, Ikbkg, G6pdx, Dkc1, F8, Fundc2, Mtcp1, Brcc3, Cmc4, Vbp1, Pls3, Prkx, Dmd, Tab3, Gk, Pcyt1b, Pdk3, Zfx, Eif2s3x, Klhl15, Fam90a1b, Apoo, Maged1,
Spin4, Las1l, Eda2r, Ophn1, Yipf6, Igbp1, Foxo4, Zmym3, Nono, Ogt, Gm4779, 8030474K03Rik, Pin4, Ercc6l, Rps4x, Chic1, Fgf16, Atrx, Atp7a, Diaph2, Pcdh19, Cenpi, Rpl36a, Armcx2, Zmat1,
Gprasp1, Armcx5, Bhlhb9, Morf4l2, BC065397, Zcchc18, Slc25a53, Morc4, Dnaaf6, Nup62cl, Prps1, Tsc22d3, Acsl4, Ammecr1, Apex2, Gnl3l, Fgd1, Tsr2, Phf8, Huwe1, Kdm5c, Tspyl2, Shroom2, Foxr2, Klf8,
Prdx4, Yy2, Mbtps2, ENSMUSG00000081222, Rps6ka3, Eif1ax, Bclaf3, Nhs, Ap1s2, Siah1b, Piga, Fancb, Mospd2, Ofd1, Trappc2, Rab9, Tceanc, Gm1720, Tmsb4x, Alkal1, Prex2, Ly96, Jph1, Gdap1, Crispld1,
Gm16070, Gm45784, Gm28756, Defb44-ps, Gm15825, Tfap2b, Gm28065, Gm7094, ENSMUSG00000099343, Khdrbs2, Prim2, 1700001G17Rik, Bag2, Mir6896, Gm26788, Mir5103, ENSMUSG00000102336, ENSMUSG00000101223, Amer3, ENSMUSG00000045815, Plekhb2, Gm38049, ENSMUSG00000087589, Vwa3b, Aff3,
ENSMUSG00000103531, Lonrf2, Chst10, Gm37821, Npas2, Creg2, ENSMUSG00000097083, Map4k4, Il18r1, Slc9a4, Gm35801, Slc9a2, Slc67a2, Pou3f3, ENSMUSG00000060424, Gm20646, ENSMUSG00000101395, Gulp1, Gm8357, 9330175M20Rik, Gm17767, Ccdc150, Pgap1, Gm36986, ENSMUSG00000087022,
Spats2l, Aox1, Gm20257, Casp8, Gm25502, Gm37737, ENSMUSG00000085965, Gm37198, ENSMUSG00000100811, Ino80d, Ino80dos, Platr12, ENSMUSG00000102140, Cryge, Gm16076, Ikzf2, ENSMUSG00000094655, ENSMUSG00000094050, Tmem169, Pecr, Xrcc5, Igfbp5, Gm29358, Ctdsp1, Gm37733,
Cdk5r2, Fev, Mir375, Ihh, Cnppd1, Retreg2, Gm28294, Inha, Stk11ip, Rnf228, Acsl3, Utp14b, Ap1s3, Dock10, Rhbdd1, ENSMUSG00000104423, Sphkap, Psmd1, B3gnt7, Gm28626, Nmur1, Efhd1, Efhd1os, Ngef, Ugt1a10,
Ugt1a6b, Hjurp, ENSMUSG00000100908, Arl4c, ENSMUSG00000099544, Gbx2, LOC102637806, Erfe, Asb1, Or6b2b, Gpc1, Capn10, Gpr35, Kif1a, Mterf4, Gm28535, St8sia4, Slco4c1, Panct2, Gm53038, Rnf152, Gm17634, Vps4b, Tfcp2l1, Inhbb,
Gm29454, ENSMUSG00000090277, C1ql2, Celrr, Ccdc93, Htr5b, Pfkfb2, Gm29427, Pigr, Dyrk3, Eif2d, Rassf5, Srgap2, Fam72a, Pm20d1, Rab29, Gm38067, Slc45a3, Lemd1, Blacat1, Klhdc8a, Gm15849, Nfasc, Lrrn2, Zbed6,
Zc3h11a, Optc, Gm38140, ENSMUSG00000096712, Syt2, Gm26783, Ppp1r12b, Elf3, Rnpep, Nav1, Phlda3, Pkp1, Kif21b, Gm15850, Mroh3, Gm26781, Gpr25, ENSMUSG00000104509, Gm24086, 4933436E23Rik, Brinp3, Gm37671, Nmnat2, Lamc2, Npl,
Rgs8, Rnasel, C230024C17Rik, Gm9530, Fam163a, Tor3a, Ankrd45, Dnm3, ENSMUSG00000066752, Ccdc181, Nme7, Blzf1, Gm32569, Mpzl1, ENSMUSG00000103242, Creg1, Mael, Pogk, Fam78b, Lmx1a, Pbx1, Rgs5, Uap1, Gm37748, Adamts4,
Ppox, ENSMUSG00000073492, Kcnj10, Tagln2, Cadm3, Fmn2, Rgs7, Pld5, Gm38101, Catspere2, Cox20, ENSMUSG00000086350, Stum, Tmem63a, ENSMUSG00000103178, Ccdc121rt1, ENSMUSG00000103722, Capn2, Susd4, Gm37542, Aida, Brox, Mia3, Gm37986, Hlx,
Mark1, Bpnt1, Slc30a10, Gm2061, 5033404E19Rik, Gm3809, D1Pas1, Gm37912, Esrrg, Gm55759, Kcnk2, ENSMUSG00000104507, Gm28172, Vash2, ENSMUSG00000097845, ENSMUSG00000097416, Gm10516, Gm37055, Rcor3, ENSMUSG00000094131, Hhat, Cd46, Plekhg1, Syne1, Rgs17,
Ulbp1, Gm25410, Stx11, Plagl1, ENSMUSG00000098635, Gm47710, Txlnb, Gm20655, Heca, Abracl, Ect2l, Arfgef3, Gm32926, Slc35d3, ENSMUSG00000111447, Gm48189, E030030I06Rik, Gm40614, ENSMUSG00000112371, Gm47830, Gm36908, ENSMUSG00000112803, Themis, Echdc1, ENSMUSG00000110830,
Rnf217, Tspyl1, Tspyl4, Nt5dc1, ENSMUSG00000046463, Marcks, Gm48198, Gm16210, Gtf3c6, ENSMUSG00000065870, Snord3a, Mettl24, Ak9, Mical1, Ccdc162, Nr2e1, 9030612E09Rik, ENSMUSG00000111377, ENSMUSG00000098993, Grik2, Gm48123, Sim1, Vgll2, Dcbld1, Zfa-ps,
Slc35f1, Fam184a, Gm36595, Pkib, Spock2, Mir6906, Slc29a3, ENSMUSG00000093573, Sgpl1, Tbata, Prf1, Rpl27a-ps1, Pald1, Sar1a, ENSMUSG00000112581, Macroh2a2, Col13a1, Stox1, Tet1, ENSMUSG00000088674, Gm16143, Pbld1, Lrrtm3, Gm26576, Zfp365,
Arid5b, Ccdc6, Fam13c, ENSMUSG00000037747, Bicc1, Cisd1, Gnaz, Rab36, Gstt3, Gm20441, Gm5134, Col6a2, Aire, Icosl, ENSMUSG00000055704, ENSMUSG00000112224, Syde1, ENSMUSG00000112021, Gm30400, Tektl1, 2610008E11Rik, C2cd4c, Gzmm, Misp, Mir6910,
Gm17134, Arid3a, Abca7, Midn, Fam174c, Efna2, Gamt, 2310011J03Rik, Adamtsl5, Plk5, Uqcr11, ENSMUSG00000089228, Atp8b3, Ap3d1, Gng7, Zbtb7a, Eef2, Atcay, Hmg20b, Gna11, Tle5, Tdg, Eid3, Chst11, Slc41a2,
Aldh1l2, Platr7, Mterf2, ENSMUSG00000112326, 1810014B01Rik, Ascl1, Dram1, Gm47591, Mir7688, Snrpf, 4933408J17Rik, Plxnc1, 5730420D15Rik, Gm48427, Gm33782, Atp2b1, Poc1b, Alx1, Tmtc2, Acss3, Lin7a, Syt1, E2f7, ENSMUSG00000112706, Krr1,
Glipr1l1, Glipr1l3, Trhde, ENSMUSG00000084865, Tmem19, Lgr5, Ptprr, Taf7l2, Gm48903, Dyrk2, Grip1, Irak3, Tmbim4, Hmga2, Gm15910, Msrb3, ENSMUSG00000086522, Tbc1d30, Gm48435, Gm48591, Gm50454, D930020B18Rik, ENSMUSG00000111952, Avpr1a, Slc16a7,
Gm47862, Atp23, Os9, Slc26a10, Kif5a, Gli1, R3hdm2, Nxph4, Nab2, Zbtb39, Nabp2, Myl6, Myl6b, Zc3h10, Cdk2, Rpsa-ps2, Gdf11, Selenom, Tcn2, Gal3st1, Mtfp1, Sec14l2, Gm11959, Nipsnap1, Gas2l1,
Gm25142, Gm11962, Pgam2, Aebp1, Zmiz2, ENSMUSG00000084231, Ramp3, Vwc2, Gm11998, ENSMUSG00000085652, Grb10, Vstm2a, Spred2, Wdpcp, Mdh1, Otx1, Xpo1, ENSMUSG00000085167, ENSMUSG00000081658, ENSMUSG00000032889, Efemp1, Cfap36, Fem1al, Gm8098, ENSMUSG00000083990,
Nsg2, Gm12111, Fgf18, Kcnip1, Insyn2b, Slit3, Ebf1, Gm37695, Sgcd, Gm16170, Mrnip, Adamts2, ENSMUSG00000085564, Gm12660, Zfp454, Zfp2, Msantd5, Platr20, N4bp3, D930048N14Rik, Trappc2b, Jade2, ENSMUSG00000108218, Fstl4, Gm11188,
ENSMUSG00000049427, Slc22a4, Acsl6, ENSMUSG00000088231, Gpx3, Anxa6, Ccdc69, ENSMUSG00000086933, Sh3bp5l, Gm12254, Or5af2, H2bc27, Trim17, H2ac25, H2bc26, ENSMUSG00000106175, Wnt9a, Prss38, Gm15755, Zfp867, Nt5m, Drg2, Alkbh5, Flii, Mir5100,
Kcnj12, Aldh3a2, Slc47a2, Rnf112, Gm12273, ENSMUSG00000085762, Hs3st3b1, Arhgap44, Dnah9, Gm12296, Myh13, Gas7, ENSMUSG00000055134, Pik3r5, Ccdc42, Ccdc42os, Odf4, Borcs6, ENSMUSG00000072809, Tmem107, Vamp2, Gucy2e, Kcnab3os, Efnb3, Cd68,
Eif4a1, Tnfsfm13, Tnfsf12, Zbtb4, Chrnb1, Fgf11, Spem3, Tmem95, Mir6924, 2810408A11Rik, Neurl4, Eif5a, Slc2a4, Slc16a11, Spag7, 9230020A06Rik, Wscd1, Xaf1, Fbxo39, Smtnl2, Gm24143, Zzef1, Cyb5d2, Ccdc92b, Mir132,
Mir212, 1700016P03Rik, Rtn4rl1, Tlcd2, Doc2b, ENSMUSG00000087059, Tlcd3a, Gosr1, Coro6, Trp53i13, Abhd15, ENSMUSG00000064540, Snord4a, Sarm1, Rab11fip4, ENSMUSG00000084969, Mir193a, Adap2, Adap2os, Rhbdl3, Cdk5r1, Tmem98, Gm11418, Tmem132e, Cct6b,
Zfp830, Slfn9, ENSMUSG00000064856, AA465934, ENSMUSG00000081342, ENSMUSG00000085235, Hnf1b, Lhx1, Lhx1os, Znhit3, Ca4, Rpl13-ps1, Tbx2, 2610027K06Rik, ENSMUSG00000069785, Tbx4, Brip1, Brip1os, ENSMUSG00000098925, ENSMUSG00000105115, Dynll2, Gm15893, Dgke, Gm22534, Hlf,
Wfikkn2, Abcc3, Mycbpap, Chad, H1f9, Samd14, Pdk2, ENSMUSG00000084856, Abi3, Gngt2, B4galnt2, Igf2bp1, Gm29202, Hoxb4, Hoxb3, Hoxb2, Hoxb1, Prr15l, Scrn2, Tbx21, Tbkbp1, Socs7, Srcin1, Spmap1, Lasp1,
B230217C12Rik, Arl5c, Stac2, Ikzf3, Gjd3, Krtap4-25, Krtap17-1, Krt19, Hap1, ENSMUSG00000091478, P3h4, Rab5c, Stat5b, Stat5a, Plekhh3, Ezh1, Ramp2, Wnk4, Vat1, Nbr1, Brca1, Tmem106a, Mpp3, Pyy, Tmem101,
Hrob, Bloodlinc, Gm11627, Eftud2, Dnaaf19, Nmt1, Arhgap27, ENSMUSG00000085733, Wnt9b, Wnt3, Crhr1, Itgb3, Gm11639, Kcnh6, Pitpnc1, Helz, ENSMUSG00000086078, Prkca, Axin2, Gna13, Gm11696, Abca8b, Slc39a11, Gm11693, Gm11691,
Cd300c, ENSMUSG00000085651, Sumo2, Myo15b, Recql5, Sap30bp, Itgb4, Galk1, Unk, Trim65, Evpl, Galr2, Foxj1, Rpl36-ps1, Ube2o, St6galnac2, St6galnac1, Mxra7, Gm11731, Gm11729, Gm34418, Tmc6, Gm11724, Syngr2, Gm20708,
C1qtnf1, Rbfox3, Cbx4, Gm11752, Sgsh, Slc26a11, Mir6935, Hgs, Arl16, ENSMUSG00000084983, Notum, Dcxr, Gm11771, Gps1, Rfng, Gm28192, Cybc1, Fn3krp, Fn3k, Ptchd3, Gm15643, Kif3c, Dtnb, Dnmt3a, Efr3b,
Ncoa1, Wdcp, Mfsd2b, Apob, Gdf7, ENSMUSG00000042976, Matn3, Osr1, Kcns3, Vsnl1, Cyria, ENSMUSG00000097627, Gm35208, Lratd1, Trib2, ENSMUSG00000097580, Lpin1, Greb1, Slc66a3, Cimip5, Pdia6, Atp6v1c2, ENSMUSG00000113093, 1700030C10Rik, Gm21989,
ENSMUSG00000116627, Gm22766, Gm4425, Gm48037, 2410018L13Rik, Gm48046, Gm47385, Gm20472, Gm47437, Cys1, Gm9318, Kidins220, ENSMUSG00000113774, Cmpk2, Sntg2, Alkal2, Gm29541, Slc26a4, Twist1, Hdac9, Meox2, Lsmem1, ENSMUSG00000112795, Nrcam, Foxg1,
Gm43517, ENSMUSG00000111959, Coch, Nubpl, 1700031P21Rik, ENSMUSG00000064489, Npas3, Gm47552, ENSMUSG00000114047, ENSMUSG00000094826, Mbip, Sfta3, Foxa1, Ttc6, Sstr1, Clec14a, ENSMUSG00000112649, Gm5786, Lrfn5, Gm527, Rpl10l, Mdga2, Gm31447, Lrr1, Dnaaf2,
Sos2, Gm3086, Gm46355, Six6, Gm26709, Six1, Snapc1, Gm11042, ENSMUSG00000113031, Kcnh5, Syne2, Hspa2, 4930426I24Rik, Ppp1r36, ENSMUSG00000073000, AI463170, Gm35189, Pigh, Rdh11, Gm47766, Gm30025, Exd2, Galnt16, ENSMUSG00000097801, Smoc1,
Gm16570, Pcnx1, Dpf3, Dcaf4, ENSMUSG00000113431, Acot2, Acot5, Dnal1, Entpd5, Bbof1, Syndig1l, Ltbp2, Tmed10, Gm47819, Esrrb, ENSMUSG00000091942, Tmed8, Samd15, Ism2, Gm48388, Gm46998, Nrxn3, Kcnk10, Spata7, Eml5,
Gm47139, Gm26839, Kcnk13, Gm40557, Gm48383, Dglucy, Gpr68, ENSMUSG00000113817, Tc2n, Slc24a4, Gm16339, Chga, Gm47042, Btbd7, Unc79, Gsc, ENSMUSG00000114826, Syne3, Tunar, Bdkrb2, Bcl11b, Ccdc85c, ENSMUSG00000097847, Cyp46a1, Eml1,
Slc25a29, Mir345, Begain, ENSMUSG00000112940, Dio3, Mir1247, Dio3os, Ppp2r5c, Traf3, Lbhd2, Tnfaip2, Gm266, Mir203, Tmem179, Adss1, Zbtb42, Cep170b, Nudt14, Crip1, Dync2i1, Ptprn2, Rapgef5, Dnah11, D230030E09Rik, ENSMUSG00000096107,
Gdi2, Asb13, Akr1e1, ENSMUSG00000094772, Pfkp, ENSMUSG00000113241, Gm9742, Adarb2, ENSMUSG00000088609, ENSMUSG00000065158, Gpr137b-ps, Gpr137b, Nid1, Tbce, Hecw1, Inhba, Gm5628, Elmo1, Zscan12, Pgbd1, ENSMUSG00000085788, Mir1983, Pom121l2, Zfp322a, C230035I16Rik,
H2ac4, Aldh5a1, ENSMUSG00000086448, 2610307P16Rik, Sox4, Cdkal1, Irf4, ENSMUSG00000098266, Foxc1, Gmds, ENSMUSG00000113965, Gm54771, D930007J09Rik, Serpinb1a, Serpinb9, Serpinb6c, Slc22a23, Eci3, Gm40910, Gm47217, Cdyl, Gm48706, Nrn1, Gm29458, Dsp,
ENSMUSG00000103789, Gm47994, ENSMUSG00000114638, Bloc1s5, Gm47400, Gm47348, Gm9979, Gm48344, Elovl2, ENSMUSG00000085759, Phactr1, Gfod1, Gmpr, 5033430I15Rik, Atxn1, Nhlrc1, Rnf144b, Gm37238, Phf2, ENSMUSG00000086889, ENSMUSG00000101136, Shc3, Syk, Auh, Gm2762,
Gm48548, Sfxn1, Gm48623, ENSMUSG00000025867, Simc1, Cltb, Gprin1, Uimc1, Dbn1, Gm28760, Idnk, Gm48295, Gm40968, Ntrk2, Golm1, Spata31d1a, Spata31d1e, Dapk1, Gm3325, Zfp808, ENSMUSG00000113081, Gm3604, ENSMUSG00000095876, Zfp1008, ENSMUSG00000095020,
Slc35d2, Prxl2c, Zfp708, Zfp455, Zfp457, Zfp595, Gm17039, Gm28044, Zfp953, Zfp459, Zfp874a, Gm38307, Zfp874b, Zfp87, Gm26965, ENSMUSG00000044081, Zfp65, Krabd5, 4930525G20Rik, Adcy2, ENSMUSG00000113121, Gm48593, ENSMUSG00000113790, D730050B12Rik, Slc12a7,
Ahrr, Gm47435, ENSMUSG00000112964, Erap1, Pcsk1, Gpr150, Mctp1, 3110006O06Rik, Nr2f1os, Mef2c, ENSMUSG00000050334, Tmem161b, A230107N01Rik, LOC118568041, Edil3, Hapln1, Rasgrf2, Ankrd34b, Fam151b, Jmy, Lhfpl2, Gm32351, Pde8b, Zbed3, Sv2c,
ENSMUSG00000100475, Gcnt4, ENSMUSG00000097932, Lncenc1, Foxd1, Cartpt, ENSMUSG00000114332, Marveld2, Cdk7, ENSMUSG00000104214, Shisal2b, Rgs7bp, Rnf180, Htr1a, Elovl7, Rab3c, ENSMUSG00000114361, Gm48879, Mcidas, Cspg4b, Fst, Gm47040, Itga2, Itga1, Gm49395,
Emb, Gm17509, Hcn1, 4833420G17Rik, ENSMUSG00000079391, Gm3264, Gm3411, Gm3667, Gm10406, Gm8396, Abhd6, Rpp14, Kctd6, Fhit, Ptprg, Gm48600, Cadps, Gm11100, Il3ra, Gm48860, ENSMUSG00000114390, Gm47794, Top2b, Thrb, Ube2e1,
Ube2e2, Gm21738, Gm2237, Rtraf, Gng2, Nudt13, ENSMUSG00000114937, Anxa7, Zswim8, Plau, Kcnma1, Gm49098, Polr3a, Gm47907, Zmiz1, Gm47920, Gm18578, 4933413J09Rik, Crb1-ps, Prkcd, Nt5dc2, ENSMUSG00000115311, Dnah1, Gm49217, Gm23946,
Gm48914, Vstm4, Arhgap22, Gdf10, Npy4r, Gprin2, Syt15, ENSMUSG00000115431, Gm17110, 9230112D13Rik, Gm49012, Gm49024, Gm49032, Grid1, Gm2791, Prxl2a, Gm49081, Ptger2, Gm49364, Fermt2, Gm49123, Bmp4, Cdkn3, ENSMUSG00000115410, ENSMUSG00000021846,
Armh4, ENSMUSG00000115827, Ndrg2, Gm49258, Gm43766, Gm23758, Traj14, Traj13, Traj12, Bcl2l2, Gm20521, Thtpa, Gm23596, Carmil3, Pck2, Dhrs1, Nop9, Nynrin, Atp12a, Rnf17, Gm8983, Gja3, Gjb2, ENSMUSG00000021983, 4930563I02Rik,
ENSMUSG00000101797, ENSMUSG00000115627, Sacs, Trim13, Neil2, Fam167a, ENSMUSG00000090374, Mir124a-1, Gm48449, Scara5, Ephx2, Ptk2b, Adra1a, ENSMUSG00000057913, ENSMUSG00000114316, Pdlim2, Phyhip, Bmp1, 2410012E07Rik, Gfra2, Rubcnl, Lrrc63, Lcp1, Serp2, Enox1,
Tnfsf11, Mtrf1, Mir759, Gm9748, Klf12, Tbc1d4, Gm34643, ENSMUSG00000114980, ENSMUSG00000115548, 4930449E01Rik, Spry2, Slitrk5, Mir17hg, Gpc6, Abcc4, Cldn10, Mbnl2, ENSMUSG00000085133, Gm33299, Slc15a1, ENSMUSG00000075465, Gm9399, Fgf14, Plcxd3, Ttc33,
ENSMUSG00000087532, ENSMUSG00000115093, Osmr, ENSMUSG00000098281, Rpl19-ps6, Nipbl, Slc1a3, Spef2, Rxfp3, Tars1, Gm17756, Basp1, Gm49233, Ctnnd2, Dap, Ankrd33b, Gm49300, Sema5a, Snhg18, Tspyl5, Gm41290, Matn2, Nipal2, Kcns2, Fbxo43,
Polr2k, ENSMUSG00000115811, Gm34150, Ankrd46, Gm16137, Ncald, Cthrc1, Rspo2, Tmem74, Ebag9, Sybu, Kcnv1, Trps1, Mir1907, ENSMUSG00000057262, Mal2, Ccn3, Gm9920, ENSMUSG00000095792, Col14a1, Sntb1, Zhx2, Ntaq1, Gm23475, Rnf139,
Gm49356, Lratd2, Adcy8, ENSMUSG00000116289, Khdrbs3, Fam135b, Kcnk9, Trappc9, Adgrb1, ENSMUSG00000093340, ENSMUSG00000100880, Ly6e, Ly6h, ENSMUSG00000099034, Gm15945, Rhpn1, Mroh6, Pycr3, Eppk1, Spatc1, ENSMUSG00000115946, Smpd5, Gpaa1, Scrt1, Zftraf1,
Foxh1, Slc33a2, Lrrc14, Recql4, Gm17271, Arhgap39, Foxred2, Ift27, Gm49694, Tst, Mpst, ENSMUSG00000115854, Kctd17, ENSMUSG00000068226, Gm36738, Elfn2, Mfng, Card10, Sh3bp1, Gm49510, Lgals1, Mir6956, Gcat, Gm49471, Eif3l,
Pla2g6, Tmem184b, Dmc1, Gm49520, Sun2, Gm16576, Dnal4, Nptxr, Cbx6, Npcd, Apobec3, Syngr1, ENSMUSG00000115962, Gm8375, ENSMUSG00000069439, Shisa8, Tnfrsf13c, Septin3, Wbp2nl, Naga, ENSMUSG00000098745, ENSMUSG00000115931, Gm29019, Serhl, Arfgap3,
ENSMUSG00000075511, Ttll1, Scube1, Sult4a1, ENSMUSG00000116072, Arhgap8, Gm20556, 5031439G07Rik, Fbln1, Ttc38, Trmu, Gm49548, Celsr1, Gramd4, ENSMUSG00000086424, Gm49472, Brd1, Mov10l1, Panx2, Mapk11, Plxnb2, Ppp6r2, Sbf1, Adm2, Ncaph2,
Lmf2, Mapk8ip2, C230037L18Rik, Arsa, Shank3, ENSMUSG00000118456, Lrrk2, Pdzrn4, Tmem117, Nell2, ENSMUSG00000097643, Gm49173, 4833422M21Rik, Gm32885, Pced1b, Amigo2, Hdac7, Ccdc184, Ccnt1, ENSMUSG00000091050, Adcy6, Drc2, Fkbp11, Wnt10b, Dhh,
C1ql4, Gm49484, Bcdin3d, Faim2, Gm17349, ENSMUSG00000092014, Gm49474, Tfcp2, Pou6f1, Gm49492, Smagp, Cela1, Slc4a8, Scn8a, Acvrl1, AU021063, Smim41, Krt72, Krt18, Igfbp6, Gm9918, Npff, Calcoco1, Hoxc13, Hoxc9,
Hoxc8, Mir615, Gm10830, ENSMUSG00000101356, Cmarr, Ppp1r1a, Or2c1, Zfp174, Zfp597, Vasn, Ppl, Rpl39l, Gm49455, Tvp23a, Prm1, Gm10343, ENSMUSG00000115911, Gm15950, Marf1, Mir484, Nde1, Myh11, Gm15868, Pkp2, Dnm1l,
Ppil2, Mir130b, Ydjc, Rimbp3, Arvcf, Comt, Txnrd2, Vwa5b2, Gm49748, Camk2n2, Ece2, Ehhadh, Senp2, Dgkg, Fetub, St6gal1, BC106179, Bcl6, Gm37419, P3h2, Mb21d2, Plaat1, 9030404E10Rik, Lrrc15, Tmem44,
ENSMUSG00000116617, AV205837, Nrros, Rnf168, Dynlt2b, Pcyt1a, Lmln, Slc12a8, Kalrn, Parp14, Parp9, Dtx3l, Wdr5b, Ildr1, Fstl1, Arhgap31, B4galt4, Gap43, Usf3, Mir3081, Boc, Cd200, Plcxd2, Morc1, ENSMUSG00000022639,
Tbc1d23, ENSMUSG00000097896, Cpox, Gm25986, Htr1f, Chmp2b, Cadm2, Robo2, Hspa13, Cxadr, Chodl, Mir155hg, Jam2, Adamts5, Bach1, Synj1, Olig1, Ifnar2, Ifnar1, Ifngr2, Tmem50b, ENSMUSG00000051297, Runx1, Gm49725, Cbr3,
Sim2, Gm49620, Ripply3, Psmg1, ENSMUSG00000117289, Gm49953, A630089N07Rik, ENSMUSG00000023795, Gm4829, Gm49797, ENSMUSG00000116838, Tiam2, Tmem242, Zdhhc14, Fbl-ps2, Dynlt1a, Rsph3b, Gm49719, Rnaset2b, Gm49721, Fndc1, Rsph3a, Gm1604a, T, Pde10a,
1700010I14Rik, Gm34684, Tcte2, Gm49936, Thbs2, Phf10, Gm7177, BC002059, Zfp51, Gm49691, Gm50433, Zfp52, 9330136K24Rik, Zfp948, Zfp983, ENSMUSG00000117070, Zfp820, Zfp995, Zfp994, Zfp944, Zfp758, ENSMUSG00000098164, Zfp945, Zfp40, Zscan10,
Bicdl2, Tnfrsf12a, Grep1, Prss32, Prss27, Tbc1d24, Traf7, Snord60, Rab26os, Rab26, ENSMUSG00000117423, ENSMUSG00000080342, Nherf2, Npw, Hs3st6, Uqcc4, Unkl, Cacna1h, 4930541O19Rik, Gm50312, Gng13, Chtf18, Rpusd1, Antkmt, Fbxl16,
Mcrip2, Prr35, D630044L22Rik, Hba-ps4, Gm8225, Crebrf, Ggnbp1, Bak1, Gm50295, Lemd2, Gm53009, ENSMUSG00000082741, Rps10, Ilrun, Gm49803, Gm49802, Scube3, Clpsl2, Pxt1, Stk38, Gm16195, Cdkn1a, ENSMUSG00000117050, Rab44, BC004004,
ENSMUSG00000117575, Mdga1, Gm50248, Abcg1, Gm50218, Slc37a1, ENSMUSG00000118295, Pknox1, ENSMUSG00000093323, Gm50455, Cbs, ENSMUSG00000097305, Notch3, Ephx3, Akap8, Cyp4f39, Gm50046, Gm50051, Gm50050, Zfp870, Cyp4f13, Zfp563, Zfp101, Adamts10, H2-K1,
Nelfe, Skic2, Slc44a4, Vars1, Ddah2, Ly6g5c, D17H6S53E, Gm20522, H2-Q4, ENSMUSG00000079505, H2-Q10, Pou5f1, Cchcr1, Tcf19, Vars2, Atat1, Mrps18b, Ppp1r10, ENSMUSG00000118642, 9130008F23Rik, Ptchd4, Ankrd66, ENSMUSG00000073394, Gm9104, Nfkbie,
Slc35b2, Gm17080, Tmem63b, Mrpl14, 1600014C23Rik, Rsph9, Mad2l1bp, Lrrc73, Crip3, Srf, Cul7, Tbcc, Trerf1, Gm50461, Gm20517, Bysl, Med20, Usp49, Tfeb, Foxp4, Gm49893, Mocs1, Gm20540, Rftn1, Plcl2,
Efhb, Kat2b, Sgo1, Slc5a7, Plin5, Tnfaip8l1, Mir7b, Ticam1, Tincr, Gpr108, Efna5, Rab31, Ppp4r1, Gm49932, Ptprm, Tmem200c, Gm38593, Epb41l3, 2410021H03Rik, ENSMUSG00000117069, ENSMUSG00000117053, Dlgap1, ENSMUSG00000097282, Gm9320, ENSMUSG00000097154,
Gm49905, Gm49916, Clip4, Alk, Galnt14, Srd5a2, Memo1, Crim1, ENSMUSG00000117648, Gm49863, Cyp1b1, Galm, ENSMUSG00000117375, Kcng3, ENSMUSG00000117611, Dync2li1, Gm49969, Slc3a1, Six2, Srbd1, Prkce, Mcfd2, Stpg4, ENSMUSG00000117361, Epcam,
Fbxo11, Foxn2, Gm20939, Gm6225, Cul2, ENSMUSG00000096528, Zeb1, ENSMUSG00000063087, ENSMUSG00000103138, Arhgap12, Odad2, Gm7523, Fzd8, Mir1901, Cdh2, Dsc2, Dsg2, Klhl14, 4930426D05Rik, Asxl3, Mir187, Rmp24, Syt4, Camk4, ENSMUSG00000097710,
Stard4, Gm50392, Gm50265, Gm24432, ENSMUSG00000096804, Pkd2l2, Cdc25c, ENSMUSG00000097755, Reep2, Prob1, Dnajc18, Cxxc5, ENSMUSG00000118358, C330008A17Rik, ENSMUSG00000080529, Gm50199, Eif4ebp3, Wdr55, ENSMUSG00000073594, Pcdha12, Pcdhac1, Pcdhac2, Pcdhb1, Pcdhb2, 3222401L13Rik,
Pcdhga4, Pcdhga5, Pcdhga8, Gm37165, Pcdhgb6, Pcdhgb7, Pcdhgc3, Fchsd1, Pcdh1, Gm23205, Kctd16, Pou4f3, Ppp2r2b, Dpysl3, Eif3j2, ENSMUSG00000093208, Jakmip2, Mcc, A930012L18Rik, Trim36, ENSMUSG00000103616, ENSMUSG00000118002, Hsd17b4, Snx24, Gramd2b,
Gm50289, Prrc1, ENSMUSG00000086607, Fbn2, Adamts19, Arsi, Slc6a7, Arhgef37, Bvht, Apcdd1, Gm50128, ENSMUSG00000118375, Atp8b1, ENSMUSG00000114210, Gm37643, Grp, Pmaip1, Gnal, Spire1, Ldlrad4, Mc5r, Mir145b, Ccdc68, Rab27b, Dcc,
Ska1, Myo5b, Zbtb7c, Skor2, St8sia5, ENSMUSG00000073532, Gm26014, Pstpip2, Slc66a2, Sall3, Mbp, 2210420H20Rik, 4930445N18Rik, Gm52988, Gm50413, Ptgr3, ENSMUSG00000118225, Dipk1c, Timm21, Dok6, Gm50432, Lrp5, Aldh3b1, Acy3, Ssh3,
Syt12, Pcx, Lrfn4, Sptbn2, Ccs, Ccdc87, Dpp3, Gm54420, B4gat1, Gm50388, Rin1, Cnih2, Klc2, ENSMUSG00000117710, Ccdc85b, Mus81, Snx32, Ovol1, ENSMUSG00000117861, Ap5b1, Rnaseh2c, Kcnk7, Ltbp3, Malat1, Gm37376,
ENSMUSG00000098543, Frmd8, Tigd3, Cdc42ep2, Slc22a20, Capn1, Gpha2, Ppp2r5b, Cdc42bpg, Men1, Gm14965, Plcb3, Nudt22, Trpt1, Macrod1, Rcor2, Mark2, ENSMUSG00000118280, ENSMUSG00000110298, Slc3a2, Gm25855, Gm25894, ENSMUSG00000108414, Polr2g, Gng3,
Incenp, ENSMUSG00000118100, Gm50324, Rab3il1, Fads3, Syt7, Lrrc10b, Zp1, Osbp, Olfr1421-ps1, Fam111a, ENSMUSG00000086213, ENSMUSG00000090147, Prune2, Pcsk5, Apba1, Entrep1, Pip5k1b, ENSMUSG00000117979, Dmrt1, Glis3, Ak3, Insl6, Plgrkt, Gm50373,
ENSMUSG00000118329, Papss2, Lipo3, ENSMUSG00000118513, Lipa, Ifit2, Htr7, Gm47735, Gm46649, Rbp4, Gm50150, Pdlim1, Zdhhc16, Exosc1, Ankrd2, Morn4, Golga7b, ENSMUSG00000117728, R3hcc1l, Pyroxd2, Entpd7, Cpn1, Erlin1, Scd1, Gm50337

Transcription factor: Rara (retinoic acid receptor, alpha)
